GO term: nucleoside catabolic process
Species: Candida albicans SC5314
Database: Gene Ontology annotations
Description: The chemical reactions and pathways resulting in the breakdown of any one of a family of organic molecules consisting of a purine or pyrimidine base covalently bonded to a sugar ribose (a ribonucleoside) or deoxyribose (a deoxyribonucleoside).
Identifier: GO:0009164
Synonyms: nucleoside breakdown; nucleoside catabolism; nucleoside degradation
Parent terms: is a nucleoside metabolic process; is a nucleobase-containing small molecule catabolic process; is a glycosyl compound catabolic process
Child terms with annotated genes: purine nucleoside catabolic process (2); ribonucleoside catabolic process (1); 2'-deoxyribonucleoside catabolic process (2); pyrimidine nucleoside catabolic process (1)
Aspect: biological process
Evidence codes: IBA biological aspect of ancestor

Genes annotated directly (2):
- APA2 (bifunctional AP-4-A phosphorylase/ADP sulfurylase): involved in, IBA
- FHL1 (Fhl1p): involved in, IBA

Further genes annotated to more specific terms (3):
- CAALFM_C207430CA (trifunctional uridine nucleosidase/nicotinamide riboside hydrolase/nicotinic acid riboside hydrolase)
- CAALFM_C406860CA (cytidine deaminase)
- PNP1 (purine-nucleoside phosphorylase)
